Organism: Homo sapiens
Source: Harmonizome dataset CCLE Cell Line Gene Expression Profiles
Set type: cell line
Association: gene-cell line associations by differential expression of gene across cell lines
Measurement: gene expression by microarray

High expression (299):
MGAM, SPRED1, EGR3, EIF2AK4, CILK1, RCN2, TMTC2, KLF9, SYNM, MRGPRX4, ITIH5, DPY19L1, RAB7A, ST8SIA5, FGL2, ABCB4, LOXL4, WSB2, SSH1, TTC19, SERPINA3, KCNJ10, HERC2, TAFA2, ANK3,
DMTN, ANKH, REM1, MPZ, TMEM67, STRA6, SDC3, GAS7, GDNF, TNP1, CFAP100, CDH19, ITIH6, CCL2, MMP1, LOC100131655, LINC00189, TYRO3, SLC35F1, SECISBP2L, TAMALIN, DCSTAMP, RPN1, RAB8B, UBR1,
TRPV4, FOXD3, ITGB3, CDKL5, SLC26A2, ANO4, EHD3, MELTF, CBX3, SORCS1, HOXA4, GLB1L, SASH1, MOSMO, S100A1, PLAT, FOLH1, KIF23, PLA2G7, ANGPTL8, NCAM1, EMILIN1, GOLM2, BCAP29, ITPK1,
COL22A1, NFATC2, RCAN1, LPCAT2, SOX8, TSLIG3B, SLC18A1, CSPG4, B4GALT6, CD200, TXK, RCVRN, PRIMA1, MYO5A, ASPA, ADAMTS9, SLC5A4, CD177, PMP2, MMP15, SCRG1, CHSY1, CNP, MUC7, NID1,
FMN2, LAMA4, LOXL3, PZP, RFTN2, OR4D1, MOG, CPXM2, TRAF1, NPTXR, COL9A3, HPS5, SNTB1, NGFR, ZCCHC24, PSMD6, CDK2AP1, SEMA6B, COPG1, ADORA3, FAM135B, KDELR2, GALNT2, SHC4, INMT,
OLIG2, LGI3, LIFR, MCAM, HEY2, GRIK2, TOR1AIP1, CACNA1S, CLN8, NCKAP1, STARD13, EXTL1, PDGFA, DEFB124, TRPM3, KREMEN1, EHD4, ZFY, SNX10, FREM1, SOX5, MYH2, SCARA5, PI15, BPIFB4,
THBS2, SIPA1L2, UXS1, SNRPB2, LHFPL2, FKBP14, ENOX1, LOC221122, SH2B3, SEC24D, SERPIND1, TMEM87A, MMP16, SCARF2, TIMP3, ANLN, BASP1-AS1, VPS13D, LIF, MEX3C, HAPLN3, KAT2B, FAM20C, SPRY4, TAT,
QKI, ROPN1L, KCNA2, ACSBG1, SLC24A2, LOC401324, A2M, PCDHGA11, CADM4, SPPL2A, PMP22, SPATA13, ETFB, RNASE1, CMA1, AFAP1L2, POGLUT3, TNIK, LOC727924, SH3BP5, RXRG, ACAN, FSHR, LOC93432, CNTN6,
ROCK2, CDC50A, ANKRD45, CHPT1, KLF17, TNS3, GLI2, FGF23, INKA2, CMTM5, SPART, BANF2, KCNQ1DN, STAM2, ST6GALNAC3, ECM1, CHST11, CSRP2, SLC39A12, LRP12, ABHD2, NLGN4X, SORBS1, ADAM10, OR5I1,
TTLL2, KCNG1, SYCE1, CHL1, OSTM1, PRNP, ARHGEF11, SERPINE2, CTSK, RNF125, IL37, PPIB, LOC100130452, RNF17, PRICKLE2, CHST1, EMC7, UBXN2A, LARGE1, DNAH9, SHISA4, SPESP1, MRO, POMP, BIN3,
APOBEC3B, PLP1, PRC1, IGLON5, ETV5, APOD, TMEM100, TUBB2A, RELL1, MAGEA4, NRXN3, CRIPT, GLI3, ACTN2, SFRP1, PIP4P2, IFT81, COXFA4, SUSD5, APRG1, KPNA2, LOC100133461, ITGA9, SYN3, C22orf31,
CLSTN2, DMRT2, ACVR1, HSPA5, VAT1, MAGEA11, SPATA6, THEM4, ARHGAP6, INPP5F, FAT3, IQCF5, AKAP7, SLURP1, CCDC185, SMAD3, ALDH1A3, PTPN12, MGC16025, BTBD3, THOC7, HOXA-AS3, KIF16B, WLS

Low expression (362):
LONP2, FBXO46, WDR59, TRIM27, PDK2, ACSF3, DNPH1, COA8, RPS19, RAB40C, TMEM35A, MAP4K3, SGF29, CAMSAP1, ZNF263, KAT8, NDUFC2, DPH7, ZFP90, RCE1, SLC39A11, FCHSD2, ZNF346, ACTL9, PTPMT1,
TOR2A, NDUFS8, ALKBH7, C1orf35, DORIP1, PRKCG, C1orf50, E4F1, LHB, LOC644656, POLR1H, ISCA2, MAMDC4, FBXO34, TRPT1, CD2BP2, NAA40, INPP5E, LIAS, CDC42SE2, SIPA1L3, ACTA1, KCNT2, SETD1A, SLC25A28,
NSDHL, CYTH2, MARK2, PRR14, PLD6, GEMIN7, GLP2R, ZBTB9, LTO1, MCTS1, ABCC1, BBC3, MRPL21, REDIC1, UQCC3, DEDD2, GATD3, FAIM, UQCC4, ZNF280C, RBMX2, DCAF4, ZNF691, MRRF, H1-2,
MUS81, TIMM17B, ZC3H11D, MCM3AP-AS1, SIRT5, H1-4, EEF1AKMT1, AUH, TBC1D25, NDUFV1, CMIP, HMGA1P4, FGB, CISD1, SOX30, TRAPPC5, MACROH2A1, LUC7L, HADH, PHAF1, CENATAC, MRPL2, FARS2, CRBN, PCF11,
GALNT13, TRAF6, CCDC160, SUSD1, LGI2, ZNHIT3, ABCB7, GP6, OXLD1, KLC4, CTF1, TMEM203, TSEN54, SRF, RPRD1A, NELFB, RGS13, LOC100130992, RPS3, TTC9C, C6orf136, VPS13A, FOXP1-IT1, PCNT, ZFPM1,
ARMC6, GTPBP3, IP6K2, BCAT2, ZNF202, CHID1, IYD, FDXR, PHETA1, RNPS1, FAU, IGHMBP2, MRPL11, ZNF574, COX18, TMEM132C, SURF1, ACAP1, RBM4B, ZFP62, ROBO2, LFNG, UPF1, CENPT, GPR45,
MED25, MRGPRF, SH2B1, PRMT1, MFSD8, PARS2, GLRA3, ELP4, ZXDA, CCDC51, PRKD2, REXO4, AVP, MECR, JCHAIN, UIMC1, PAXX, GKAP1, LOC100506922, CKMT2, OGT, BBS1, HDAC6, MKS1, NOA1,
MRPL54, BEND7, CDK15, AK7, RPL36, ZNF552, ZNF33A, ABHD18, LTA4H, ATXN2L, EHMT1, ZNF22, TNPO2, CLK4, FBXO31, SRRM2, ERCC8, WDR74, ZNF449, PSTK, CEL, RFESD, DCTPP1, LOC100505918, PIAS4,
NSMCE1, OFD1, CPT1A, CDH26, PWWP2B, KDM2A, ZNF713, CES2, STEAP4, LAS1L, SAP30L, H4C5, N4BP1, UCKL1, MMACHC, PDCD2L, TBL3, TRAP1, SRPK3, DNM3OS, CWC25, PLXNA3, FBXL6, RAD9A, PLEKHJ1,
C9orf40, HES5, MTG2, RNF44, CAMLG, SIN3B, TMEM143, ZNF391, PRDX1, CLN3, UBAC1, ZXDB, TSPOAP1, PHKB, EMD, CCNB1IP1, EARS2, IQCB1, TNFSF11, JUND, ZNF79, GPR32, PSMA6, BOLA1, UBB,
ZNF565, FHIP1B, HEXD, ARGLU1, MPP3, RPS11, FBXL19, PHOSPHO2, PDHA1, DDX42, ALKBH2, RRAGB, USP31, ZNRF1, RPGRIP1L, RGS6, MRPS2, DHRS4-AS1, SLC25A38, TMCO6, PRPS1L1, VPS35, FBXO27, ALDH5A1, THUMPD2,
FBL, MAEA, PPP4C, NARS2, RBM41, U2AF1, HMGB3P1, ZFP41, ARVCF, PQBP1, DHCR7, BTF3, FAM120AOS, SHKBP1, RBBP7, BRICD5, GPATCH1, LOC440704, RPS27A, RPS6KA5, SMARCC1, GABRA6, NFKBIA, NHERF1, ATP5PO,
CWC15, AKT2, BTRC, ZMYND19, TAMM41, STARD10, COX4I1, THSD7A, IST1, ZFP1, GGA3, HNRNPA0, PTRH1, ZNF653, DCAF5, NHP2, BYSL, ATXN7L3, POLR1C, APOOL, FMO5, TRAPPC2L, PSMA8, LAGE3, PHKA2,
MLNR, TAS2R1, CDC50B, MYCBP2, RUFY1, MRPL14, MIEF2, ULK4, BAIAP2L2, KRT86, MUTYH, TMEM258, CCDC83, RPL13A, LOC100505782, FKBPL, OLIG1, ZNF416, LINC00301, SSBP4, DDX41, CEBPG, ARHGEF18, LPIN3, ZNF564,
LOC100506325, NDUFV3, ABCA11P, EZR, CIDEA, SPSB3, SRPK1, ZNF8, P2RY13, MEN1, ACBD6, YJU2B

Set: COLO818
